Organism: Homo sapiens
Source: Enrichr library Rare Diseases AutoRIF ARCHS4 Predictions
Set type: genes associated with a disease
Resource: https://amp.pharm.mssm.edu/geneshot/

Genes (200):
KDM7A, TCF20, MBNL1, INPP4A, LILRA1, CCNY, KMT2B, PTPRC, HUWE1, PACSIN2, LENG8, PCGF5, AOAH, UPF1, SUN2, SMG1, THEMIS2, DAPP1, PCNX1, ZNF592, STRN, SF1, PLCB2, AKAP13, PTK2B,
IKZF1, PACS1, CUL9, STAT6, MACF1, RALGAPB, DGKZ, ARHGAP45, DIAPH1, NADK, MSN, ANAPC2, PTPRJ, PPP6R1, TMC8, WDR82, WDTC1, COTL1, CYTH1, GAK, WNK1, RASA3, NCKAP1L, KAT6A, TRRAP,
TLN1, TRIP12, TMEM63A, GRK6, BTN3A1, SMAP2, SRRM2, FCGR2C, NLRC5, LNPEP, MYO9B, SPG11, ADCY7, TMC6, AHNAK, MECP2, STX11, KDM2A, CTSS, ELF4, CHD3, NBEAL2, FMNL1, RGS18, GRK2,
CCDC88C, TMEM127, FAM53B, PRKCD, CREBBP, DGKD, ADGRE5, SMCR8, ARHGAP4, STK38, HTT, CFLAR, EP300, ESYT2, PBX2, EHBP1L1, DENND4B, IL17RA, DOCK8, CDKN1B, AKNA, RNF213, TYK2, IGF2R, TRAPPC10,
MYH9, FBRS, DOCK11, CYBB, CXCR2P1, CIC, DNM2, USP24, STAT5B, RAPGEF1, HERC1, UNC13D, SEPTIN9, ARAP1, FGL2, NCOA4, RBL2, ANO6, MARF1, VPS13D, GNAT1, TGOLN2, C11orf21, ETS1, MPRIP,
PIK3CD, TRANK1, MYO1G, EVL, SPTAN1, ARHGAP27, LRCH4, ACTR2, TGFB1, MAP3K3, FAM120A, RNF169, MINK1, TEP1, KLF13, RASGRP2, EML3, ADAR, DDX17, MED13L, UTRN, MYCBP2, MTPN, PTP4A2, GNAI2,
MAX, LDLRAP1, GRAP2, XPO6, STIM1, CALCOCO1, TCIRG1, OGFRL1, NIN, DOCK2, NR2C2, RUFY1, PTPN18, WDR26, ATM, WIPF1, CSK, SBF1, CSNK1G2, RBM33, ARHGEF11, SRCAP, PICALM, TUBB1, NLRP1,
BLTP1, PPP3R1, MPEG1, MCL1, ATP11B, HECTD4, SSH2, SP1, ABCA7, IQSEC1, CCDC88B, ARHGEF2, PPP1R9B, ARHGAP30, PREX1, BLTP2, ERBIN, IQGAP1, ZFP91, BAZ2A, CBL, ARHGEF18, ITGAL, UBR4, MLLT6

Gene list: Microcephalic osteodysplastic primordial dwarfism type 2
